# MRPL9

Organism: Saccharomyces cerevisiae
Source: YeastEnrichr library PPI Hubs BioGRID 2018
Set type: interaction partners of the named gene

Genes (57):
- ATG26 (sterol 3-beta-glucosyltransferase)
- ATP25 (Atp25p)
- BUD3 (Bud3p)
- CCR4 (CCR4-NOT core exoribonuclease subunit CCR4)
- DBF2 (serine/threonine-protein kinase DBF2)
- DHH1 (DExD/H-box ATP-dependent RNA helicase DHH1)
- EST1 (Est1p)
- GIS2 (mRNA-binding translational activator GIS2)
- IMG1 (mitochondrial 54S ribosomal protein bL19m IMG1)
- IMG2 (mitochondrial 54S ribosomal protein mL49 IMG2)
- IRC3 (double-stranded DNA-dependent ATPase)
- MCK1 (serine/threonine/tyrosine protein kinase MCK1)
- MDM38 (ribosome-binding protein MDM38)
- MHR1 (mitochondrial 54S ribosomal protein mL67 MHR1)
- MPT5 (Mpt5p)
- MRH4 (ATP-dependent RNA helicase)
- MRP20 (mitochondrial 54S ribosomal protein uL23m MRP20)
- MRP49 (mitochondrial 54S ribosomal protein mL61 MRP49)
- MRP7 (mitochondrial 54S ribosomal protein bL27m MRP7)
- MRPL1 (mitochondrial 54S ribosomal protein uL1m MRPL1)
- MRPL10 (mitochondrial 54S ribosomal protein uL15m MRPL10)
- MRPL13 (mitochondrial 54S ribosomal protein mL50 MRPL13)
- MRPL15 (mitochondrial 54S ribosomal protein mL57 MRPL15)
- MRPL16 (mitochondrial 54S ribosomal protein uL16m MRPL16)
- MRPL17 (mitochondrial 54S ribosomal protein mL46 MRPL17)
- MRPL20 (mitochondrial 54S ribosomal protein mL58 MRPL20)
- MRPL23 (mitochondrial 54S ribosomal protein uL13m MRPL23)
- MRPL24 (mitochondrial 54S ribosomal protein bL28m MRPL24)
- MRPL25 (mitochondrial 54S ribosomal protein mL59 MRPL25)
- MRPL28 (mitochondrial 54S ribosomal protein mL40 MRPL28)
- MRPL35 (mitochondrial 54S ribosomal protein mL38 MRPL35)
- MRPL36 (mitochondrial 54S ribosomal protein bL31m MRPL36)
- MRPL39 (mitochondrial 54S ribosomal protein bL33m MRPL39)
- MRPL4 (mitochondrial 54S ribosomal protein uL29m MRPL4)
- MRPL44 (mitochondrial 54S ribosomal protein mL53 MRPL44)
- MRPL6 (mitochondrial 54S ribosomal protein uL6m MRPL6)
- MRPL7 (mitochondrial 54S ribosomal protein uL5m MRPL7)
- MRPL8 (mitochondrial 54S ribosomal protein bL17m MRPL8)
- MRX14 (mitochondrial 54S ribosomal protein bL34m MRX14)
- NUG1 (RNA-binding GTPase NUG1)
- PRP43 (DEAH-box ATP-dependent RNA helicase PRP43)
- PUF2 (Puf2p)
- PUF3 (mRNA-binding protein PUF3)
- RCK1 (putative serine/threonine protein kinase RCK1)
- ROM2 (Rho family guanine nucleotide exchange factor ROM2)
- RTC6 (mitochondrial 54S ribosomal protein bL36m RTC6)
- SIN4 (Sin4p)
- SLF1 (Slf1p)
- SPB4 (ATP-dependent RNA helicase SPB4)
- SSB2 (Hsp70 family ATPase SSB2)
- SSC1 (Hsp70 family ATPase SSC1)
- SYP1 (Syp1p)
- TAF5 (chromatin modification protein)
- UTP20 (Utp20p)
- VAM6 (Vam6p)
- YLH47 (Ylh47p)
- YML6 (mitochondrial 54S ribosomal protein uL4m YML6)
